# GOMF_G_PROTEIN_COUPLED_CHEMOATTRACTANT_RECEPTOR_ACTIVITY

Organism: Homo sapiens
Source: MSigDB 2026.2.Hs, GO molecular function

G protein-coupled chemoattractant receptor activity

Members (31):
CCR7, XCR1, CXCR4, CCR9, CXCR2, CCR2, MAS1, ACKR3, MRGPRX1, CCR1, CXCR3, ACKR2, GPR25, CCR5, CCR8, CXCR5, CXCR1, CCR10, GPR75, CX3CR1, ACKR4, CCR6, CCR3, ACKR1, MRGPRX2,
CCRL2, CMKLR1, CXCR6, GPR17, CCR4, GPR35

Exact source: GO:0001637
